Organism: Drosophila melanogaster
Source: Gene Ontology annotations
Aspect: molecular function
Evidence codes: IBA biological aspect of ancestor

Genes annotated directly (2):
- Mipp2: enables, IBA
- Mipp1: enables, IBA

GO term: inositol hexakisphosphate phosphatase activity
Catalysis of the reaction: myo-inositol hexakisphosphate + H2O = myo-inositol pentakisphosphate + phosphate.
Identifier: GO:0004446
Parent terms: is a inositol phosphate phosphatase activity
Child terms with annotated genes: inositol hexakisphosphate 3-phosphatase activity (1)
